Occupational Diseases
Homo sapiens, Harmonizome dataset CTD Gene-Disease Associations

Link: http://ctdbase.org/detail.go?type=disease&acc=MESH:D009784
Set type: disease
Association: gene-disease associations by manual literature curation
Measurement: association by literature curation

Genes (268):
CYP2D6 PON1 CYP1A1 ERCC2 NQO1 ALB XRCC1 MPO CAT GSTM1 HMOX1 CASP3 TXNRD1 TP53 FOS CXCL8 CDKN1A IL1B CCL2 GSTT1 HSPA8 CXCL1 DDIT3 CYP2E1 ALDH1A1
IFNG HSPA1A CTH NOS2 EPHX1 FAS IL6 RELA IL4 TNF GADD45A MDM2 GSR GSS MAPK1 GCLM MYC JUN FN1 CCND1 SLC3A2 ICAM1 F5 BAX ACO1
CALM1 DUSP1 FASN HMBS GSTM3 IHH SOD1 AKR7A3 IL10 SQSTM1 ALDH2 PTGS2 PVR NFE2L2 HSPD1 GPX1 SQLE MIF NOS3 VNN1 BNIP3 GLUL GDF15 SULT1A1 MVD
CYP1B1 CCNG1 NR3C1 ACSL1 HSPA5 LHB USP14 PARP1 DNMT3A BRF2 GTF3A HSD17B4 DNAJB4 EGR1 ACTB ID2 ACO2 EIF3B UGT1A6 TNFAIP6 IL2 HBB MMP9 HDAC8 EIF2B3
PPARG FDXR IDH3A TNFRSF12A MMP2 BIRC3 WDR36 NFKBIA PDIA3 CTNNB1 TNFRSF1A BLCAP CXCL2 CSNK2A1 NFIX ZSWIM3 DDX18 AHR LTB BCL2 CALR PPM1G NFKB1 VEGFA TNFAIP3
OGG1 NFIB CLU IPO4 ECI1 SREBF1 BSPRY ODC1 PTPN22 GSTP1 CYCS ANGPTL4 PIR DNMT1 SRXN1 PPID HSPB1 GCLC STIP1 PRKCZ BCL6 S100A10 ALDH1L2 IL1A MAPK9
CCL3 NDUFA5 SGK1 CAPN2 TPM3 RALA CASP9 HMGCR RPL10A HAVCR1 BHMT RHBG SESN2 PDK1 DHODH PLD1 PELI1 RCAN2 MYT1L CYP7A1 TGFB1 ATP5IF1 SET AR CD86
CBLB RABGGTA GCK IL13 MT1A G0S2 APLP2 NAT1 CCL4 IVD SPP1 PRDX6 LMNA FDPS ACADM RGS3 CASP7 PDE4D GSTA3 PGK1 GBE1 RHOB VHL SOD2 USP18
SLC4A4 NR4A2 OAT SRSF2 MTF1 RRAGA RREB1 HGH1 HDAC10 IL5 YWHAG NR0B2 PRNP MRPL24 ACSL5 MRPL1 USP47 ISG20 PAICS AHCY MAPK3 TSGA10 TCP1 SOS2 KIF3B
MCL1 HSPH1 GABRA1 FBXO3 EED CPNE3 EXOC3 SLC39A8 ABCB1 CASP6 PRKCE TBCB MAOB PKM SLC39A14 LRRC59 FTSJ1 VARS2 HIVEP3 NOL3 STX12 CD47 BBC3 ANXA2 RUNX1
APEX1 SART1 TPD52L2 DDAH1 XPA ARHGDIA XRCC5 GALK2 SLC7A11 KEAP1 PF4 PHLDA3 MTF2 TXN TRIB1 HLA-DMB CCNB2 CIRBP
